TG(24:1(15Z)/20:5(5Z,8Z,11Z,14Z,17Z)/20:4(5Z,8Z,11Z,14Z))
Homo sapiens, Harmonizome dataset HMDB Metabolites of Enzymes

Link: http://www.hmdb.ca/metabolites/HMDB52338
Set type: metabolite
Association: protein-metabolite associations by manual literature curation
Measurement: association by literature curation

Genes (34):
- PNLIP (pancreatic lipase)
- CEL (carboxyl ester lipase)
- APOA1 (apolipoprotein A1)
- APOA4 (apolipoprotein A4)
- MGLL (monoglyceride lipase)
- PNLIPRP2 (pancreatic lipase related protein 2 (gene/pseudogene))
- CPT1A (carnitine palmitoyltransferase 1A)
- SLC27A1 (solute carrier family 27 member 1)
- PLB1 (phospholipase B1)
- CETP (cholesteryl ester transfer protein)
- CD36 (CD36 molecule (CD36 blood group))
- LPL (lipoprotein lipase)
- PNLIPRP1 (pancreatic lipase related protein 1)
- DGAT1 (diacylglycerol O-acyltransferase 1)
- LIPG (lipase G, endothelial type)
- CES1 (carboxylesterase 1)
- LIPA (lipase A, lysosomal acid type)
- CPT1B (carnitine palmitoyltransferase 1B)
- LIPC (lipase C, hepatic type)
- PNPLA4 (patatin like domain 4, phospholipase and triacylglycerol lipase)
- MTTP (microsomal triglyceride transfer protein)
- APOA5 (apolipoprotein A5)
- MOGAT1 (monoacylglycerol O-acyltransferase 1)
- LIPF (lipase F, gastric type)
- PNPLA3 (patatin like domain 3, 1-acylglycerol-3-phosphate O-acyltransferase)
- APOC3 (apolipoprotein C3)
- APOE (apolipoprotein E)
- APOB (apolipoprotein B)
- MOGAT3 (monoacylglycerol O-acyltransferase 3)
- P4HB (prolyl 4-hydroxylase subunit beta)
- DGAT2 (diacylglycerol O-acyltransferase 2)
- MOGAT2 (monoacylglycerol O-acyltransferase 2)
- CPT2 (carnitine palmitoyltransferase 2)
- LIPE (lipase E, hormone sensitive type)
